# histone acetyltransferase complex

Organism: Bos taurus
Source: Gene Ontology annotations
Aspect: cellular component
Evidence codes: IBA biological aspect of ancestor; IEA electronic annotation; ISS sequence or structural similarity

A protein complex that possesses histone acetyltransferase activity.

Genes annotated directly (6):
- CREBBP (CREB binding protein): part of, IEA; IBA
- JADE1 (jade family PHD finger 1): part of, IEA; ISS; IBA
- ING4 (inhibitor of growth family member 4): part of, IBA; IEA; ISS
- KANSL2 (KAT8 regulatory NSL complex subunit 2): part of, IEA; ISS
- WDR5 (WD repeat domain 5): part of, ISS
- EP300 (E1A binding protein p300): part of, IEA; IBA

Genes annotated directly: part of, IEA (13):
MEAF6, KAT2A, KANSL3, KANSL1, KAT8, KANSL1L, BRPF3, BRPF1, MCRS1, KAT2B, OGT, PHF20, HCFC1

Further genes annotated to more specific terms (55):
MBIP, TAF5, TADA2A, USP22, TADA1, YEATS2, TADA3, LOC101906592, VPS72, ACTL6A, TAF7, ACTB, SUPT7L, EPC2, KAT14, ACTG1, POLE3, TAF6, DMAP1, LOC784572, TAF4, E1BNS4, KAT6B, ING3, YEATS4,
MSL2, SUPT3H, E1BJ71, SUPT20H, G3MYD1, ACTL6B, TAF12, KAT7, ENY2, RUVBL2, MBTD1, ACTBL2, RUVBL1, MRGBP, TAF5L, EPC1, TAF6L, POLE4, EP400, SGF29, MSL3, MSL1, TAF9, DR1, KAT6A,
ATXN7L3, ATF2, KAT5, TADA2B, ACTL8

Identifier: GO:0000123
Synonyms: histone acetylase complex
Parent terms: is a protein acetyltransferase complex; part of chromatin
Child terms with annotated genes: SAGA-type complex (32); H3 histone acetyltransferase complex (6); H4 histone acetyltransferase complex (33)
